# L-1236

Organism: Homo sapiens
Source: Harmonizome dataset Sanger Dependency Map Cancer Cell Line Proteomics
Set type: cell line
Association: gene-cell line associations by differential expression of genes across cell lines
Measurement: protein expression by mass spectrometry

cell line derived from Hodgkin's Lymphoma Tumour (Cell Model Passports, SIDM00313)

Higher abundance (99):
- ABCB10 (ATP binding cassette subfamily B member 10)
- ABCF1 (ATP binding cassette subfamily F member 1)
- ADA (adenosine deaminase)
- ALOX15 (arachidonate 15-lipoxygenase)
- APLF (aprataxin and PNKP like factor)
- ARHGEF1 (Rho guanine nucleotide exchange factor 1)
- ARL6IP5 (ARF like GTPase 6 interacting protein 5)
- ATG3 (autophagy related 3)
- BCL2L1 (BCL2 like 1)
- CAMK1D (calcium/calmodulin dependent protein kinase ID)
- CAMKMT (calmodulin-lysine N-methyltransferase)
- CD40 (CD40 molecule)
- CD58 (CD58 molecule)
- CD86 (CD86 molecule)
- CFAP70 (cilia and flagella associated protein 70)
- CMSS1 (cms1 ribosomal small subunit homolog)
- CMTR1 (cap methyltransferase 1)
- COPA (coat protein complex I subunit alpha)
- COPE (coat protein complex I subunit epsilon)
- CORO1A (coronin 1A)
- COX19 (cytochrome c oxidase assembly factor COX19)
- CPOX (coproporphyrinogen oxidase)
- CSNK2A2 (casein kinase 2 alpha 2)
- CTSH (cathepsin H)
- CYP24A1 (cytochrome P450 family 24 subfamily A member 1)
- DCAF8 (DDB1 and CUL4 associated factor 8)
- DCPS (decapping enzyme, scavenger)
- DENND4A (DENN domain containing 4A)
- EEF1A2 (eukaryotic translation elongation factor 1 alpha 2)
- EFR3A (EFR3 homolog A)
- ELL (elongation factor for RNA polymerase II)
- EPB41L2 (erythrocyte membrane protein band 4.1 like 2)
- EPS15 (epidermal growth factor receptor pathway substrate 15)
- FH (fumarate hydratase)
- FNBP1 (formin binding protein 1)
- FXN (frataxin)
- GALM (galactose mutarotase)
- GFPT1 (glutamine--fructose-6-phosphate transaminase 1)
- GLIPR2 (GLI pathogenesis related 2)
- GSTM1 (glutathione S-transferase mu 1)
- HADHB (hydroxyacyl-CoA dehydrogenase trifunctional multienzyme complex subunit beta)
- IL4I1 (interleukin 4 induced 1)
- INTS6 (integrator complex subunit 6)
- KATNAL2 (katanin catalytic subunit A1 like 2)
- LOC100129924
- LOC105371474
- LOC442389
- LRRC47 (leucine rich repeat containing 47)
- LRSAM1 (leucine rich repeat and sterile alpha motif containing 1)
- MAOA (monoamine oxidase A)
- MAP3K3 (mitogen-activated protein kinase kinase kinase 3)
- MAPK3 (mitogen-activated protein kinase 3)
- MAPRE2 (microtubule associated protein RP/EB family member 2)
- NCOA5 (nuclear receptor coactivator 5)
- NECAP2 (NECAP endocytosis associated 2)
- NFKB1 (nuclear factor kappa B subunit 1)
- NSDHL (NAD(P) dependent 3-beta-hydroxysteroid dehydrogenase NSDHL)
- PCIF1 (phosphorylated CTD interacting factor 1)
- PDIA6 (protein disulfide isomerase family A member 6)
- PGD (phosphogluconate dehydrogenase)
- PLAA (phospholipase A2 activating protein)
- PREB (prolactin regulatory element binding)
- PSMB9 (proteasome 20S subunit beta 9)
- PTRHD1 (peptidyl-tRNA hydrolase domain containing 1)
- RAB7A (RAB7A, member RAS oncogene family)
- RALB (RAS like proto-oncogene B)
- RAP1A (RAP1A, member of RAS oncogene family)
- RAP1GDS1 (Rap1 GTPase-GDP dissociation stimulator 1)
- RECQL (RecQ like helicase)
- REEP5 (receptor accessory protein 5)
- RPRD1B (regulation of nuclear pre-mRNA domain containing 1B)
- SAR1B (secretion associated Ras related GTPase 1B)
- SEC23B (SEC23 homolog B, COPII component)
- SERPINA10 (serpin family A member 10)
- SGPL1 (sphingosine-1-phosphate lyase 1)
- SHMT2 (serine hydroxymethyltransferase 2)
- SLAMF1 (signaling lymphocytic activation molecule family member 1)
- STAT6 (signal transducer and activator of transcription 6)
- STEAP3 (STEAP3 metalloreductase)
- STK39 (serine/threonine kinase 39)
- SUGT1 (SGT1 assembly cochaperone of MIS12 kinetochore complex)
- TAP1 (transporter 1, ATP binding cassette subfamily B member)
- TAP2 (transporter 2, ATP binding cassette subfamily B member)
- TAPBP (TAP binding protein)
- TARBP1 (tRNA guanosine 2 -O-methyltransferase TARBP1)
- TARS2 (threonyl-tRNA synthetase 2, mitochondrial)
- TBC1D13 (TBC1 domain family member 13)
- THOP1 (thimet oligopeptidase 1)
- TIMCC (TIM double twin CX3C motif chaperone)
- TJP2 (tight junction protein 2)
- TOR1B (torsin family 1 member B)
- TRNT1 (tRNA nucleotidyl transferase 1)
- UBXN2A (UBX domain protein 2A)
- VAMP7 (vesicle associated membrane protein 7)
- VCP (valosin containing protein)
- VTN (vitronectin)
- WDR44 (WD repeat domain 44)
- YIPF1 (Yip1 domain family member 1)
- YWHAQ (tyrosine 3-monooxygenase/tryptophan 5-monooxygenase activation protein theta)

Lower abundance (98):
- INO80B (INO80 complex subunit B)
- SPTBN1 (spectrin beta, non-erythrocytic 1)
- HIP1 (huntingtin interacting protein 1)
- ALG1 (ALG1 chitobiosyldiphosphodolichol beta-mannosyltransferase)
- LLPH (LLP homolog, long-term synaptic facilitation factor)
- TECPR1 (tectonin beta-propeller repeat containing 1)
- ARHGEF12 (Rho guanine nucleotide exchange factor 12)
- PSMB5 (proteasome 20S subunit beta 5)
- ARG2 (arginase 2)
- MPDU1 (mannose-P-dolichol utilization defect 1)
- BOD1L1 (biorientation of chromosomes in cell division 1 like 1)
- CRB2 (crumbs cell polarity complex component 2)
- MPPE1 (metallophosphoesterase 1)
- NPEPL1 (aminopeptidase like 1)
- MSRB3 (methionine sulfoxide reductase B3)
- IRS2 (insulin receptor substrate 2)
- IRF9 (interferon regulatory factor 9)
- VRK2 (VRK serine/threonine kinase 2)
- ASS1 (argininosuccinate synthase 1)
- SLC25A29 (solute carrier family 25 member 29)
- CD151 (CD151 molecule (Raph blood group))
- TMEM209 (transmembrane protein 209)
- PKN2 (protein kinase N2)
- TMEM68 (transmembrane protein 68)
- MPO (myeloperoxidase)
- RTN4IP1 (reticulon 4 interacting protein 1)
- PLCB3 (phospholipase C beta 3)
- TMTC3 (transmembrane O-mannosyltransferase targeting cadherins 3)
- PRRC2A (proline rich coiled-coil 2A)
- SP100 (SP100 nuclear body protein)
- TAB2 (TGF-beta activated kinase 1 (MAP3K7) binding protein 2)
- KCTD1 (potassium channel tetramerization domain containing 1)
- MIPEP (mitochondrial intermediate peptidase)
- DDX50 (DExD-box helicase 50)
- MDN1 (midasin AAA ATPase 1)
- POLR1A (RNA polymerase I subunit A)
- HSPA13 (heat shock protein family A (Hsp70) member 13)
- MRPL53 (mitochondrial ribosomal protein L53)
- OCIAD2 (OCIA domain containing 2)
- NCKAP1L (NCK associated protein 1 like)
- ALG11 (ALG11 alpha-1,2-mannosyltransferase)
- RCOR1 (REST corepressor 1)
- DHX40 (DEAH-box helicase 40)
- TST (thiosulfate sulfurtransferase)
- CNN1 (calponin 1)
- RBM3 (RNA binding motif protein 3)
- GTPBP10 (GTP binding protein 10)
- ATP1B1 (ATPase Na+/K+ transporting subunit beta 1)
- RBKS (ribokinase)
- EOGT (EGF domain specific O-linked N-acetylglucosamine transferase)
- ZNF8 (zinc finger protein 8)
- ATG9A (autophagy related 9A)
- PPIL3 (peptidylprolyl isomerase like 3)
- CAPG (capping actin protein, gelsolin like)
- PPP1R13L (protein phosphatase 1 regulatory subunit 13 like)
- DOK3 (docking protein 3)
- BRD1 (bromodomain containing 1)
- GPC1 (glypican 1)
- GATB (glutamyl-tRNA amidotransferase subunit B)
- PRDX4 (peroxiredoxin 4)
- SDCBP (syndecan binding protein)
- MOCS2 (molybdenum cofactor synthesis 2)
- SPTAN1 (spectrin alpha, non-erythrocytic 1)
- NUS1 (NUS1 dehydrodolichyl diphosphate synthase subunit)
- MRPS10 (mitochondrial ribosomal protein S10)
- ACTN1 (actinin alpha 1)
- SPNS1 (SPNS lysolipid transporter 1, lysophospholipid)
- SLC35B2 (solute carrier family 35 member B2)
- MEN1 (menin 1)
- POLRMT (RNA polymerase mitochondrial)
- WIZ (WIZ zinc finger)
- FBLN1 (fibulin 1)
- CHTF18 (chromosome transmission fidelity factor 18)
- TRUB1 (TruB pseudouridine synthase family member 1)
- RNF167 (ring finger protein 167)
- RSPRY1 (ring finger and SPRY domain containing 1)
- SMPD4 (sphingomyelin phosphodiesterase 4)
- PYGO2 (pygopus family PHD finger 2)
- PARP14 (poly(ADP-ribose) polymerase family member 14)
- QSOX2 (quiescin sulfhydryl oxidase 2)
- CYBRD1 (cytochrome b reductase 1)
- PHACTR4 (phosphatase and actin regulator 4)
- MZT1 (mitotic spindle organizing protein 1)
- ZZZ3 (zinc finger ZZ-type containing 3)
- RSF1 (remodeling and spacing factor 1)
- GPD2 (glycerol-3-phosphate dehydrogenase 2)
- SEC23IP (SEC23 interacting protein)
- FKBP2 (FKBP prolyl isomerase 2)
- POLR2G (RNA polymerase II subunit G)
- PSMB6 (proteasome 20S subunit beta 6)
- ZBTB7A (zinc finger and BTB domain containing 7A)
- TCF20 (transcription factor 20)
- ZNF148 (zinc finger protein 148)
- JCHAIN (joining chain of multimeric IgA and IgM)
- NOMO1 (NODAL modulator 1)
- ZNF740 (zinc finger protein 740)
- NOC3L (NOC3 like DNA replication regulator)
- MRPL20 (mitochondrial ribosomal protein L20)

Link: https://cellmodelpassports.sanger.ac.uk/passports/SIDM00313
